Compound: GW549390X
Species: Homo sapiens
Database: Probes & Drugs

Targets (5):
- FLT1 (fms related receptor tyrosine kinase 1): cellular pActivity 5.52
- FLT3 (fms related receptor tyrosine kinase 3): inhibitor; biochemical pActivity 6.56
- FLT4 (fms related receptor tyrosine kinase 4): cellular pActivity 5.52
- KDR (kinase insert domain receptor): biochemical pActivity 6.4
- TTN (titin): inhibitor; biochemical pActivity 5.88
